ICD10:E53
Homo sapiens, DISEASES (Jensen lab), knowledge channel; confidence from 1 to 5

Genes annotated directly (1):
- TCN2 (transcobalamin 2): confidence 5, MedlinePlus
